Organism: Homo sapiens
Source: Enrichr library DisGeNET
Set type: genes associated with a disease
Resource: https://www.disgenet.org

Genes (22):
FYN DISC1 ADORA1 CCK POMC NF2 TRH WAS PRL AGT TH DRD1 DRD2 TAAR1 RPS19 PDE10A NTS CALCA BDNF GCG CNR1 PPP1R1B

Gene set: Catalepsy
